# PD232886

Organism: Homo sapiens
Source: Probes & Drugs

Targets (4):
- BLM (BLM RecQ like helicase): biochemical pActivity 4.55
- FTL (ferritin light chain): biochemical pActivity 4.5
- MAPT (microtubule associated protein tau): biochemical pActivity 5.0
- TP53 (tumor protein p53): biochemical pActivity 4.9
